Organism: Danio rerio
Source: FishEnrichr library GO Biological Process GeneRIF
Set type: genes linked to the term through PubMed papers that mention both

Genes (9):
- bmi1a (BMI1 proto-oncogene, polycomb ring finger a)
- cebpa (CCAAT enhancer binding protein alpha)
- cisha (cytokine inducible SH2 containing protein a)
- gata1a (GATA binding protein 1a)
- ptpn9a (protein tyrosine phosphatase non-receptor type 9a)
- socs1a (suppressor of cytokine signaling 1a)
- spi1b (Spi-1 proto-oncogene b)
- stat3 (signal transducer and activator of transcription 3 (acute-phase response factor))
- stat5a (signal transducer and activator of transcription 5a)

Set: negative regulation of erythrocyte differentiation (GO:0045647)
